# Neuroblastoma

Organism: Mus musculus
Source: miEAA, MNDR precursor

microRNAs (2):
mmu-mir-146a mmu-mir-184
